Proto-oncogene c-Fes (FES)
Therapeutic Target Database, literature-reported target

Gene: FES
Synonyms: p93c-fes; Tyrosine-protein kinase Fes/Fps; Proto-oncogene c-Fps; Feline sarcoma/Fujinami avian sarcoma oncogene homolog; FPS
Class: Kinase
EC number: EC 2.7.10.2
Function: Plays a role in FCER1 (high affinity immunoglobulin epsilon receptor)-mediated signaling in mast cells. Acts down-stream of the activated FCER1 receptor and the mast/stem cell growth factor receptor KIT. Plays a role in the regulation of mast cell degranulation. Plays a role in the regulation of cell differentiation and promotes neurite outgrowth in response to NGF signaling. Plays a role in cell scattering and cell migration in response to HGF-induced activation of EZR. Phosphorylates BCR and down-regulates BCR kinase activity. Phosphorylates HCLS1/HS1, PECAM1, STAT3 and TRIM28. Tyrosine-protein kinase that acts downstream of cell surface receptors and plays a role in the regulation of the actin cytoskeleton, microtubule assembly, cell attachment and cell spreading.

Drugs by highest clinical status
Investigative: PMID24432909C8e (inhibitor); PMID22564207C25b (inhibitor)
